# ZNF543 (zinc finger protein 543)

Organism: Homo sapiens
Source: ChIP-Atlas target genes
Method: ChIP-seq peaks within 1 kb of the transcription start site, averaged over public experiments; at most 1,000 genes are listed

Genes ranked by mean peak score (1000):
NPAS4, IQSEC3, XKR7, CD40, CPSF1, TOX3, TIGD1, EIF4E2, CELSR3, HTR5A, CPLX2, SH3BP4, SPINDOC, PCK2, NRL, KCTD13, FRS2, GLRA1, PRKCZ, L1CAM, RAB37, MTRNR2L2, PSMG1, URGCP, UBE2D4,
EPC1, DNAJC21, UBE2Z, RANBP3, CHGB, ODC1, ACADVL, BARHL1, SARDH, SLC23A1, GDI2, MTRNR2L8, HTRA2, ABCC6, HPCA, METTL8, DCAF17, EPHA10, GDAP1L1, LHFPL5, STX16, LATS1, PDHB, NAA16, MTRF1,
SNAP25, LEMD3, SLC7A6OS, PRMT7, ENOSF1, RHBDF1, SLC39A3, KATNA1, NPEPPS, GINS3, GCFC2, SST, MAPK8IP2, ANKRD36, PTPRS, NPPB, HES3, NTSR2, FLOT1, DTD2, CDIP1, ABCC3, FXR1, KDM3A, RBM28,
HDAC2, TTC21B, TNFRSF14, USP4, ANK1, PLEKHM3, SCRT2, SLC25A21, H4C12, PMS2, AIMP2, TENT4B, CYB5R4, CCDC88A, ANKRD36C, NSFL1C, SRRM3, DNAJC6, E2F6, SAYSD1, TINF2, PET117, KAT14, IPO4, PCNA,
IRF9, FAM227B, DTWD1, DPY19L4, CHRNB2, SLC25A10, AARS2, ANKAR, CBX1, CDKN2AIP, HBQ1, EPB41L4B, HMGA1, UBE2Q1, WDR36, MTIF2, PXK, STAT3, MRPL44, ZCCHC3, RABGGTA, SLC22A31, RNASEH1, NUF2, MED23,
PSMF1, PIK3R3, PLIN4, DDX1, KLF11, PEX3, ADAT2, CCDC92B, MMP24, PMVK, STX7, TMEM242, P3H2, ZNF605, KCNK12, FANCL, ZNF337, METTL9, CCAR2, RFC1, SEZ6, EFCAB13, DHRS4L2, HEMK2, CMTR2,
NEURL2, CTSA, RNF130, LRRC59, TRIP4, DCAF11, CHRM4, SPOP, SCFD1, HECTD1, EXD1, CHP1, WASF2, TMEM181, PDGFRA, NOC3L, BCL7B, SNRPB, INTS12, GSTCD, VGF, TACC1, GTF3C3, FAM3C, PTPRN,
AURKAIP1, CPPED1, GINS1, FAM110A, SCGN, NME1-NME2, NME1, KANSL3, STK25, STMN3, SULT1A4, SULT1A3, PSMD3, CD109, TMEM106B, CLTC, EVI5, CASC3, WTAP, SOD2, MOB4, MAP3K4, SCAND1, VWC2L, VPS29,
RAD9B, POLR3E, RSPH3, STX18, PPP1R3C, SMARCD2, NFE2L2, MRPL58, UNC80, HS3ST2, C6orf89, HDDC2, MRPL40, HIRA, LUC7L, ETFA, TGFBI, OGDHL, SLC12A5, CDK5RAP1, TACO1, PRMT5, PRKDC, MCM4, IKZF3,
SH3TC1, SNX13, L3MBTL1, HAAO, TAOK1, KRTAP10-12, ZNF341, AATF, OLA1, ARHGEF12, TBC1D13, REEP3, JMJD1C, SNRPB2, LRP2BP, ANKRD37, WDR27, C6orf120, RPS7, DYNLT2, TBC1D19, ERMARD, NFAT5, ENO1, PHF3,
POLR1D, LNX2, LMOD1, DHDDS, ZSCAN30, TEDC2, PIGF, CRIPT, HDAC4, AP1M1, WDR11, RMDN2, CREBRF, MPC1, MRPS5, EIF2D, GCN1, AAR2, COPS7A, C18orf21, TASOR, RAD54L2, OPA1, MFF, ABCA3,
SCAMP5, ACYP2, ZFYVE27, VRK2, SNRPD1, RPL31, EPM2A, CWC25, TM9SF1, ALDH3A2, TEFM, STEAP1, SPRYD4, NAA20, POLE4, AKAP11, TVP23B, ANKRD34C, PTDSS1, MTERF3, BRMS1L, USP14, SLC12A4, POLR2J3, MRPL39,
HES6, ZNF621, SLBP, CKLF-CMTM1, CKLF, FZD4, SAR1B, NKD1, LOC112694756, CDCA7, H4C15, H4C14, RTTN, USPL1, HMGB1, FBXO43, PKP4, NRSN1, PCYOX1, GTF2H2, ATAD2B, MDP1, KAT5, TMEM91, GRM1,
ZSCAN12, LTBR, TMEM222, NBPF1, DNAJC11, TRAM1, CHGA, SECISBP2L, NCOA3, AIP, PDE1C, NPRL2, LDHA, CYB561D2, NDUFAF5, ESF1, CCNL1, BAIAP2, VPS16, TRIM44, PCED1A, ATXN7, SGTA, EDC4, RBL1,
WDFY1, NSUN5, DIABLO, COPS7B, BIRC6, RBM18, PABPN1, NME6, MRRF, CTNNB1, COPS8, TSEN15, TRAF6, TPH2, RAG1, NEMF, CDC14B, ROMO1, NFS1, NANP, ATRN, ZNF417, NHEJ1, LTV1, TMEM18,
LAMP1, ZKSCAN2, OXA1L, MLLT1, G6PC3, C14orf119, ACIN1, RMND5A, MRPL3, STAT1, GTF2H2C_2, MARCHF8, MARCHF7, HEATR5A, CNPY3, ATR, TRIB1, SMPD3, MIA2, MC1R, SRSF6, HSPE1-MOB4, HSPE1, HSPD1, CBFA2T2,
MTF2, HEXA, AP3S2, PHF20, ATIC, ZNF23, ZNF219, IFT88, TOP3B, THUMPD2, NR1D1, ESYT3, TAB1, GTF2H2C, DHRS4, BCAR1, TRPC4AP, OSBPL8, KCNH6, TRMT6, MCM8, DCAF10, SLC45A4, RETSAT, KIF16B,
FOXJ3, TAF1B, SNX5, SF3B6, RBM45, MGME1, FAM228B, CDC16, ZNF26, VARS2, LCLAT1, ABCF1, ZNF484, TMEM230, EHBP1L1, ARFGAP3, AGMAT, ACAD9, HUS1, EBAG9, CPQ, CNPPD1, MRPL38, COX16, CEP295,
ZSWIM7, TTC19, ZC3H6, SLC35A3, ITPRID2, ZBTB45, TMEM186, RPS15A, PMM2, NOL7, MNAT1, FRG1, IFT38, CD320, VTA1, RTF2, NMBR, H4C11, AMZ2, MIEN1, ELOVL3, EIF3CL, EIF3C, CDK11B, ANKRD36B,
GAB1, CERS6, ZNF84, ZNF212, PEDS1-UBE2V1, PEDS1, CFDP1, SVOP, MTHFD2L, DRG2, AP5S1, TMEM14A, RPTOR, MARCHF4, ANKEF1, ZNF292, STK4, FITM2, CRH, ATG10, GGA2, BCL2L11, SCRT1, GNAO1, GJA10,
FRA10AC1, TCAIM, PCIF1, NDUFAB1, DNPH1, LIMS1, EIF4A3, DBI, C2orf76, TUBGCP3, TANK, PPP1R3D, PGBD5, KMT2C, FAM217B, F7, SLC25A51, NDUFA12, MED31, C17orf100, ACY1, EIF2S2, DENND6A, ADI1, WASHC2C,
POLR1B, NGEF, CLCN7, SEH1L, RPL5, COCH, ARL6IP1, AGK, PBK, MRNIP, MITD1, WDR35, SMG8, PSMD14, PSMB5, PDS5A, GDAP1, USP40, MIPOL1, EAPP, NDUFS7, LDHD, H4C3, ATP5MC2, TGM2,
PRKRA, PJVK, FBXW8, CTSH, COMMD1, CCT4, AGPS, ZMPSTE24, RUSF1, COG7, CARMIL3, ASPH, VPS33A, TARS3, SLC44A1, SLC35F5, NUP62, IL4I1, EFHD1, ATF5, TPRKB, NDUFC2-KCTD14, NDUFC2, THNSL1, SMIM8,
POLR1H, KCTD5, CBS, ASNSD1, ASDURF, ALG1, ZDHHC17, RIF1, RBM12, FERMT1, CPNE1, MAVS, ERCC5, EEF2K, CSTF1, AURKA, ABT1, IST1, H3C3, FAM177A1, ERLEC1, ASB3, SNX17, PBLD, HNRNPH3,
SLX9, EIF2B4, UQCC6, ADD3, ZNF165, SYP, RALGAPA1, IDH3B, BICDL1, RTEL1, PCSK9, DTNBP1, RHOT2, MRPS23, HMGN4, GZF1, PHF1, NGDN, NABP1, G2E3, NUBP1, CPNE4, SUPT3H, STK35, SLC24A1,
INTS14, CACYBP, ZNF473, ZNF420, XRN2, VRK3, SPAG4, PRPF6, PCNX4, MPHOSPH6, DNAH14, CLN5, C16orf46, ASB6, TTPAL, SURF6, SMIM26, SLC35B3, NDUFAF1, METTL5, IQCH, CIMIP6, AAGAB, TMX3, CCDC102B,
ADPGK, ZNF248, GPT2, EPB41L5, TCFL5, SEC23A, SEC14L1, PYURF, PIGY, LRRC61, HERC3, EPS8, DCP1A, C2CD5, AP1G2, ACTR3C, SRXN1, RPS3A, PARL, NUS1, NCBP3, MRTFB, MRPS31, KPNB1, GTF2IRD2B,
FMNL3, DCTD, SUPT7L, SLC4A1AP, PPP2CB, PALB2, DCTN5, COPS6, BIRC5, ZNF721, PIGG, MRPL45, GSTK1, GPCPD1, DNMT3A, ABHD12, TMEM68, TGS1, SMC3, PCID2, GID8, DIDO1, CUL4A, CCDC66, TMEM268,
SARAF, POGK, PDCD2, CYP20A1, ZNF786, ZCCHC4, SDHAF3, CNTRL, CFAP20, C5, ATP7B, ALG11, XYLB, PDXDC1, NID1, FAN1, TDP2, MBIP, L3HYPDH, JKAMP, GARS1, DSG2, ACOT13, WFDC3, RPP40,
KIAA1958, EIF2B3, EFTUD2, DNTTIP1, DNAAF19, HSDL2-AS1, ZBTB35, XKR9, RPL10A, RNF141, LACTB2, CDK5RAP3, CDK11A, WNK1, UQCC2, NFKBIA, GTPBP8, NOB1, HLTF, GEMIN2, ZNF428, USP37, TTC7A, MCFD2, HM13,
GATAD2A, ELOVL1, DCLRE1C, CNOT9, CFL2, CENPA, C10orf88, APMAP, ZSCAN22, ZNF367, TTI2, TF, SLC9A8, RRN3, PSMD7, MMAA, EMP2, ANO10, ABHD5, TSPAN10, TRIM67, TM9SF4, NPLOC4, TTC23L, TMA16,
MTERF1, ITGAV, GLS2, CTDP1, ADAM17, PYGB, POR, NPDC1, FANCD2, DDX18, CMTR1, WRNIP1, SNAP47, SH2B1, MTMR2, MRPS26, JMJD4, ESCO1, DPH5, DHX8, ASCC3, ANAPC11, ALYREF, ZSCAN26, TOB2,
SLC25A36, POLR3B, EEA1, DHX40, BMS1, MRPL53, DUS2, DDX28, CCDC83, AHI1, ZNF644, UTP11, TRAPPC12, STAMBPL1, NECAP2, MIS18BP1, ISOC1, EDEM2, CCDC107, SEZ6L2, RANBP2, MSH5, HLCS, FUS, ASPHD1,
TRMU, TATDN3, SRSF1, RSL1D1, RPL26L1, PRTG, PMPCB, NSL1, KDSR, DRAP1, C11orf68, BRAT1, ADK, ZNF286A, SRGAP1, RNF114, PCMTD2, FOXQ1, ERCC4, DHRS4L1, ZNF354B, TXNDC15, SDHAF4, TTC9C, TBCD,
STXBP6, SOS1, SFT2D2, HNRNPUL2, H4C5, F10, ZNF76, USP8, TMEM41A, SGF29, LRRC37A3, HINT3, TSLIG3B, COMMD8, COA3, CNTD1, ACBD6, SF3A2, REX1BD, PLEKHJ1, NDUFS3, NAE1, KBTBD4, GMCL1, DDX46,
ACSL6, WDR33, TRDMT1, PPIG, OGT, MTG1, FKBP1A, DSN1, BRF2, ATP5F1E, UTP18, TUBG2, RNF14, RABL2B, PCTP, MRPS2, MRPL12, MBTD1, GEMIN7, FAM133B, EXOC2, DIMT1, CBFB, CACNA1G, PIERCE1,
SUMF1, SRPK2, SRP19, SLC9B1, RUNDC3A, PARP2, EMC9, DIAPH1, ALKBH3, TMEM208, SMN2, SMN1, RPL37A, RAE1, PPP1CB, NDUFA10, MANBAL, FBXL9P, LARP1, HCRT, USP30, RPS29, MRPL19, DTX2, DPH7,
CEP192, TPK1, THUMPD1, RUVBL1, PDE8A, MFAP3, LARS2, FAM114A2, FAAH, EEFSEC, DNA2, CTR9, CRNKL1, CFAP61, ZNF343, UNC50, TUFM, POLR2D, MAGOH, KCTD18, GNPDA2, EXO5, DCLRE1B, COA5, AP4B1,
ACTL6B, TTI1, SLCO4C1, RPRD1B, NCOA5, MSANTD2, ZNF69, TMEM14B, THEM4, SF3B5, SF3A3, PSMG4, PRR5, PLS1, KRI1, CRLS1, UCKL1, SMIM12, RAB5IF, PKIG, PHOSPHO2, NHLRC1, MEMO1, MAPK1IP1L, HNRNPD,
CFAP210, USP32, TOB1, SLC22A4, RAD9A, POLR2C, PINX1, NEU4, MTX2, KNOP1, CENPS-CORT, CENPS, WWOX, TRAPPC6B, SEC13, PSMA6, NFATC3, CSE1L, BAG2, VPS25, USP36, UCP2, TTC4, TMEM44, TAF5
